Encephalopathy, Subacute Necrotizing, Infantile
Homo sapiens, DisGeNET, curated associations

UMLS: C0751267
Class: Disease or Syndrome

Associated genes (9):
- BCS1L (BCS1 ubiquinol-cytochrome c reductase complex chaperone): score 0.30; CTD; 0 papers
- COX10 (cytochrome c oxidase assembly factor heme A:farnesyltransferase COX10): score 0.30; CTD; 0 papers
- COX15 (cytochrome c oxidase assembly factor COX15): score 0.30; CTD; 0 papers
- ECHS1 (enoyl-CoA hydratase, short chain 1): score 0.30; CTD; 2 papers
- NDUFS3 (NADH:ubiquinone oxidoreductase core subunit S3): score 0.30; CTD; 1 papers
- NDUFS4 (NADH:ubiquinone oxidoreductase subunit S4): score 0.30; CTD; 1 papers
- SDHA (succinate dehydrogenase complex flavoprotein subunit A): score 0.30; CTD; 0 papers
- SURF1 (SURF1 cytochrome c oxidase assembly factor): score 0.30; CTD; 1 papers
- TACO1 (translational activator of cytochrome c oxidase I): score 0.30; CTD; 1 papers
